Transcription factor: Lef1 (lymphoid enhancer binding factor 1)
Species: Mus musculus
Database: TFLink, small- and large-scale evidence

Targets (1926):
Herpud2, Lrrc8d, Ankrd52, Ehf, Pkm, Zc3h10, Hrob, Arid1b, Tmed7, Dcp1a, Cep97, Twf1, Agfg1, Zzz3, Tspyl4, Sumf1, Otud4, Slc25a28, Hspa13, Sec24b, Cd101, Rev1, Dnajc13, Srsf7, Pym1,
Zgrf1, Exoc1, Hnrnpd, Bag1, Nuf2, Nkiras2, Cndp2, Atp6v1a, Tiparp, Ptpn18, Zfp827, Rabif, Haus4, Spryd7, Ptch1, Lsm11, Mylip, Rab33b, Cfap20, Ncapg, Scarb2, Chordc1, Elane, Inpp4a, Kat6b,
Zxdc, Pih1d2, Wdr76, Rgs16, Abi1, Trbv12-1, Cdr2, Nsmce3, Med17, Twnk, Usp35, Dscc1, Lrpap1, Slc35e2, Wdhd1, Gpr155, H2az1, Esrp2, Phf1, Mesp1, Wdr73, Slc35a4, Mterf4, Phb1, Stox2,
Hilpda, Csnk1a1, Sema4g, Zbtb45, Txk, Ppm1l, Cnpy2, Isoc2a, Cggbp1, Foxn3, Add1, Sdhb, Dgcr2, U2surp, Klhl8, Azi2, Zmym4, Ccdc77, Lig4, Mcee, Hepacam2, Coro1a, Mapre1, H3c2, Pip4k2b,
Hspd1, Mafa, Ciart, Dnpep, Eif1a, Zfp148, Pnkd, Gins4, 3110070M22Rik, Pex7, Nedd9, Pank1, Ttc39d, Cmtm6, Dcaf17, Rpusd1, Ess2, Kmt5c, Tmco1, Ube2w, Fip1l1, Pou5f1, Tlcd3a, Banf1, Ints12,
C2cd3, Vps29, Slc25a25, Nin, Axin2, Mzf1, Tmem95, Abhd15, Tpd52, BC049762, Trim32, Msmo1, Zfp160, Khdc4, Anapc1, Ptma, Rmnd1, Ptpn21, Lnx2, Denr, Mia2, Cops3, Sde2, Fam107b, Zfp800,
Adk, Acot6, Usp32, Smim3, Spata31e2, Ankra2, Ube2i, Gbp4, Cabyr, Ywhaq, Rnf20, Trmt9b, Eloc, Sar1b, Kbtbd7, Dars2, Kif11, Mtmr12, Myo18a, Tmem41b, Atp6v1d, Grcc10, Cluh, Zfp566, Paics,
Brpf1, Kif15, Fndc7, Arfgef1, Ankrd22, Jun, Nop58, Dnajc1, Mmd, Gpsm2, Casp3, Ube2n, Nagk, Dhcr7, Ivd, Ubash3a, Zbp1, Dus1l, Fam168a, Mtfmt, Cic, Cep152, Insr, Hmgb1, Tcf3,
6430548M08Rik, Idh1, Ylpm1, Vps13d, 1700064H15Rik, Mia3, Agpat3, Wipf2, Tor1aip1, Ezr, Nckap5l, Nlrx1, Eif2ak3, Kpnb1, Gtf3c6, Kifc5b, Akt2, Cr1l, Srf, Bbs9, Rock2, Lamtor3, Tbl2, Rad21, Zfp420,
Slc23a2, Cnot9, 2810408A11Rik, Rxylt1, Rad51, Prkar1b, Gpn3, Cstb, Caprin1, Klf4, Rps6ka2, Tent2, Izumo4, Bag5, Sec22b, Id3, Eif2s1, Gon7, Mcph1, Csnk1g2, Tmem183a, Stk17b, Tmem218, Isca2, Rab2b,
Prrc2c, Hist1h2ap, B9d2, Relt, Zfp260, Baz1b, Heatr1, Hibch, Yy1, Fam185a, Fdft1, Tob1, Lrrc58, Iars2, Mapk1, Wwp1, Avl9, Vti1a, Tprkb, Rcn2, Tex261, Cramp1, Ppp1r15b, Pabpn1, Slc52a3,
Mrps10, Mbtd1, Oxa1l, Ap1m1, Zfand2a, Coq2, Ilf3, Kif23, Usp37, Utp3, Apbb3, Kcnn4, Klhdc10, H2ac6, Mttp, Pdia4, Sh3gl1, Socs1, Mob3a, Apc, Sap30, Ahctf1, Ttll11, Tssc4, Slc39a6,
Stra6, Bcs1l, Lsamp, Prcc, Rasal2, Eif2a, Tbc1d15, Eps15, Aagab, Desi2, Rasgrp4, Tent5b, Hcar2, Suds3, Sec23a, Supt4a, Akt1s1, Trmt6, Slc12a2, Tmem168, Gm28051, Efl1, Urod, Lrrc20, Ciao2a,
Necap2, Arhgef3, Mlec, Suz12, Smg6, Ikbke, Zkscan6, Fbxl4, Auts2, Akap11, R3hdm1, Rps6kc1, Atp5mc2, Arl5b, Smcr8, Gipc1, Vkorc1l1, Trp53inp1, Rnf6, Hdac5, Snrpg, Polr1c, Cmc2, Trmt13, Elk4,
Serpinb5, Gnb2, Guf1, Mitd1, Rb1, Rer1, Hsd17b7, Cacul1, Dynll1, Cenpe, Nabp1, Rnf216, Mef2a, Ppox, Rad9b, Hsd11b1, Cnot3, Smim12, Ighv1-80, Get4, Nip7, Dgkz, Ccl7, Ppif, Guk1,
Spdye4b, Adnp, Sass6, Med7, Ucp2, Ggta1, Vps35l, Acin1, Neurog1, Pole3, Ing2, Pus10, Zc3h11a, Rpf2, Psmg4, Gpatch2l, Gtf3c3, Gosr1, Rfwd3, Ank1, Col2a1, Tti1, Ctbs, Top3a, Mlh1,
Cep95, Ran, Wrnip1, Cep131, Dctn5, Rpl38, Gm20390, Hdgf, Polg, Il13, Rpl34, Cab39l, Mettl23, Noazfp, Btrc, Donson, Ermp1, Cars1, Slfn1, Syt8, Yipf3, Spa17, Ctnna3, Sec11a, Ska2,
Rps15, Rbm47, Cnnm2, Nod1, Tnrc6b, Plekha4, Tcf25, Wapl, Atad5, Cops2, Pcnx3, Mllt10, Mknk2, Gm20715, Gm20518, Patz1, Ccdc174, Mdfic, Rbm25, Cxxc1, Ankrd13c, Dad1, Mdh1, H2ac23, Itgb5,
Otub1, Lrig1, Zfp41, Abcb9, Ninj2, Pura, Zdhhc16, Mepce, 4930550C14Rik, Ccdc146, Zfp36, Eif4e2, Col11a1, Cenps, Sinhcaf, Casp7, Krt32, Ypel5, Rpl22, Cdh24, Cilk1, H4c1, Rnf208, Susd3, Xpot,
Lrp6, Gpbp1, Prdx1, Kmt5b, Dnm1l, Was, Tor2a, Ccdc34, Xrn1, Il21, Aldh3b2, Tnfrsf1a, Ccnl1, Irf9, Reps1, Cgnl1, Trav12-1, Coa8, Lims1, Tgfbr1, Runx3, Alg14, Ppp2r5d, Atxn7l1, Taco1,
Mrps16, Mindy3, Rps27a, Eef1d, Opn1sw, Rbis, Mtrex, Itpr3, Hexim2, Wfdc11, Top1, Efcab7, Smarcd1, Psmb7, Ube4b, Dlgap4, Atad2, Sc5d, Coq8b, Arrb1, Mroh2a, Rps27l, Ubr4, Slc68a2, Tab2,
Golga7b, Akr1b1, Rap1a, Kdm1a, Ptgs2, Thoc1, Utp15, Gin1, Dlgap5, Irgq, Ndrg3, Usp22, Hemgn, Ubr7, Ankrd44, Ilk, Tpra1, Elf4, Polh, Slc25a12, Ptpn12, Eif2b3, Mrpl10, Gimap7, Ppp2r3d,
Zfp143, Dcakd, Palb2, Nsfl1c, Znrf3, Rbm12, Mbnl1, Glud1, Smim29, Bpifc, Mettl14, Amotl2, Rasgrp2, Wdr36, Grap, Tcf12, Ogt, Setx, Ireb2, Mettl25b, Prf1, Clec2d, Mtch1, Akap13, Or1m1,
Pfkfb4, Ctcf, Tpcn1, Sertad2, Lyrm1, Zdhhc6, Anapc7, Ttc7, Rfxap, Ubqln1, Fbxo33, Slc16a13, Ccdc171, Pik3cd, Psmd5, Tarbp2, Tango6, Aste1, Hdhd2, Uqcc6, Peli1, Ppp3r1, Zfp219, Dmxl1, Srrt,
Ercc6, Taf1, Lrrc3c, Pcsk7, Mrpl32, Ncbp3, Rps3a1, Cdiptos, Rgmb, Nsun6, Kazn, Smad7, Abcc10, Zc3h4, Proser1, Pgrmc2, Sfi1, Nol11, Kctd21, Itgb3bp, Atg16l1, Pgap6, Rab1a, Skic2, Eef1g,
Rps18, Slc39a13, Hint3, Kifc1, Mfap1a, Esco1, Hibadh, Nav2, Nup54, Agbl5, Hemk1, Ice2, Tsga10, Mettl16, Gpr108, Ankrd13d, Rabggta, Ebag9, Reep4, Cog3, Gpatch8, Prr5l, Mrpl17, 2310057M21Rik, Aamdc,
Sipa1l3, Slc31a1, Trim2, Gca, M6pr, Nat8f1, Nup58, Rnf34, Ftl1, Lhx4, Iqch, Eml4, Ddb1, Zfp935, Tpp2, Rac1, Lsr, Usf2, Mrpl30, Arhgef12, Ap3s1, Cep85, Rps11, Ttc8, Slc38a2,
Syf2, Dgcr8, Pacc1, Syncrip, Ap1ar, Rxrb, Prrc2a, Mrpl35, Nup214, Txnip, Mdc1, Nme1, Rpl11, Cdk4, Hspe1, Cnpy3, Rnf225, Fasn, Larp7, Mideas, Prdm10, Pex1, Kansl1, Abcc5, Bad,
Ubald2, Glo1, 6430550D23Rik, Inpp5a, Rack1, Rcc2, Leng1, Arfip1, Ndufs4, H2ac22, Ywhaz, Trim23, Usf1, H2bc22, B230217C12Rik, AA474408, Timcc, Pik3ip1, Kdm3b, Oaz2, Cacng4, Cpne1, Akap10, Faap20, Aph1a,
Micos10, Klhl9, Lgals3bp, Ctdspl2, Kif20b, Zfp51, Fbxw7, Ap3m1, Ube4a, Rbak, Calm2, Bud23, Stkld1, Polr3b, Zbed6, Ablim1, Man1a2, Usp53, Mob4, Tgfb1, Hopx, Knl1, Rps7, Eif5a, Tmc6,
Rpl13a, Hs6st1, Fam32a, Lamb1, Fis1, Wdr6, Mef2d, Eif4a1, Mogs, Slc7a5, Eif5, Sec16a, Aasdhppt, Plaa, Tbc1d17, Ufm1, Kdm8, Tmem131, Ier2, Sacm1l, Etl4, Dcaf12, Hdac10, Opa3, Arrdc3,
Tmem184c, Zfp672, Il5, Exph5, Tbp, Nt5dc1, Stpg1, Chtf18, Slc2a3, Osbp, Rpl15, Fam50b, Npc2, Kmt2d, Wrap53, Nadsyn1, Prrg2, Cdk5rap1, Nxt1, Zfp444, Wdr37, Acap2, Uso1, Gtf2i, Gnl3,
Zfyve27, Fndc11, Bnip3l, Nub1, Ppm1h, Pikfyve, Klc4, Afdn, Zcrb1, Adamts6, Swt1, Il20rb, Cux1, Dcun1d3, Afap1, Psmb3, Ndufab1, Mtmr6, Evl, Arpc4, Mysm1, Rfx5, Zfyve21, Ca9, Rps20,
Gm826, Crem, Nkapd1, Cyld, Zfp622, Abraxas2, Ythdf3, Hectd3, Llph, Dck, Mat2b, Tox4, Polr1f, Gpr183, Samd8, H2bc18, Rwdd1, Psmg2, Phf5a, Strbp, Fbxo34, Zfp703, Scp2, Mtnd1, Psme3ip1,
Nmnat2, Trappc1, Eif1ad, Ptcd2, Gm6525, Tspyl1, Spata2l, Spty2d1, Katnal2, Ankrd35, Per1, Maml3, Kptn, Rbbp8, Usp19, Tsc22d1, Zfp867, Ddx60, Man2c1, Sra1, Sphk2, Mrps27, Wipi1, Mrpl43, Tmem177,
Hnrnpa2b1, Zfp367, Pcbp1, Chek1, Ccar1, Rita1, Irx1, Atp1a1, Tmem129, Def6, Ckap2, Gopc, Neurl4, Lmbrd1, Dgat2, Acp3, Creb1, Brinp2, Cdk5, Syt16, Dusp11, Sdad1, Carf, Ormdl3, Btbd6,
Adam9, Vps53, B3galnt2, C1qtnf6, Prpf6, Tmem106c, Ccdc97, Ppat, Cep76, Brd8, Cited2, Lclat1, Nmnat1, Rexo1, Yjefn3, Rfx1, Atp6v0a1, Ripk1, Rsbn1, Chd2, Zfp64, Birc5, Ppp2r5b, C2cd5, Bcas1,
Slc16a5, Poldip3, Atp8a1, Tgfbrap1, Slc7a1, Zfp146, Xpo7, Map3k3, 4933427D14Rik, Ncapg2, Gtpbp4, Vps11, Fuz, Aqp9, Ddit3, Bcl2, Creld1, Gapdh, Srrm1, Pou1f1, Dnajc17, Lyrm7, Ctla4, Tanc1, Ythdf1,
Mtdh, Cltc, Spmip7, Wdr31, Piezo1, Alkbh3, Gabrb2, Commd3, Tma16, Ctif, Nkiras1, Zbtb16, Acad11, Crlf3, Arl2, Vps18, Cacybp, Cnot2, Phospho1, Mix23, Adam17, Chac2, Fli1, Sac3d1, Nfxl1,
Foxj1, Gpcpd1, Mbd6, Nr4a1, Tnfaip3, Ext1, Ubp1, Capn10, Zfp438, Mdn1, Cpne3, Cnn3, Fry, Elovl5, Cep55, Bcl2l14, Nisch, Mib2, Gars1, Scaf8, Dnase1l1, Etfrf1, Supt20, Slmap, Srp68,
Ezh2, Phf12, Slc4a2, Krt42, Pias1, Plk3, Gga1, Polr2a, Trmo, Parp11, Catip, Plin2, Wdr12, Pcmt1, Rab15, Rspry1, Hspbp1, Setdb2, Purb, Arf1, Kntc1, Ddx54, Bclaf1, Mcm8, Zranb3,
Xtbd1, Mphosph10, Morc3, Kbtbd3, Mindy2, Tmed4, Vezf1, Gstcd, Larp1b, Taz, Rnpep, Lrrcc1, Nebl, Cep85l, Arv1, Nenf, Ier3ip1, Itk, Ppp1r15a, Tecr, U2af2, Cd2ap, Pik3ca, B2m, Aldh1l2,
Kdm3a, Ufl1, Rabac1, Trappc13, Lnpep, Ndufv2, Tmem201, Zscan25, Lemd2, Mtco2, Epo, Tmem160, Dtd2, Ppp4c, Dtwd2, Morn2, Snrnp200, Gm2a, Tcf7l1, Ube2h, Vps33b, Aox1, Zhx1, Rps23, Gm10715,
Arl5c, Hip1, Xpc, Nfia, Mlxip, Lrrc8c, Cct7, Ubb, Ttc5, Ralgapb, Gatb, Pigp, Calm3, Dhx38, Amd1, Cops7a, Vps51, Map3k2, Rpusd2, Shoc2, Chmp2b, Kyat1, Rps27, Camta1, Polr1d,
Gtf2h2, Zc3h8, Oga, Lsm3, Sft2d1, Spc24, Espl1, Cblc, Vamp4, Msx2, Pja1, Frmd4a, Adprs, Mblac1, Btbd3, Rpl27, Eeig1, Tmem267, Zfp706, Prpsap2, Ephb3, Riok3, Drc10, Pofut2, Pole4,
Fra10ac1, Trip10, Hinfp, Eif3h, Nelfe, Rbm26, Dennd4b, Uba5, Agtpbp1, Sp3, Ldlrap1, Cenpl, Pxmp4, Gm28053, Cd164, Otud6b, Phf20l1, Naa35, Rpf1, Chmp5, Morn1, Prorp, Rrn3, Sntb1, Rbm4,
Mettl9, Midn, Spo11, Ap5m1, Strip1, Lrif1, Dnai1, Smim33, Ndufb3, Zap70, Smc2, Poc5, Ube2f, Psmb6, Smpd4, Clk4, Lysmd1, Luc7l, Atp5f1a, Epn1, Mrpl2, Fam219a, Gm20481, Rnf43, Dhx16,
Zswim1, Lmbr1l, Tada3, Dnaja2, Ralgapa1, Mapk1ip1l, Zfp27, Aig1, Gm10722, 2410002F23Rik, Anxa5, Nsun4, Txndc17, Usp42, Rgs12, Krtap14, Gm42688, Rab13, Rpl35a, Acvr1c, Edaradd, H2ac20, Zfp708, Ccdc88a, Galk2,
Siae, Gorasp2, Zc3h3, Hnrnpl, Atxn7l3, Gbf1, Irak3, Amdhd2, Pla2g2e, Atad2b, Maf, Cers6, Ripor2, Dennd4a, Dusp1, Chd8, Nup153, Gm28557, Slc25a14, Cyren, Spats1, Pex5, Sf3a3, Mtmr14, Cpsf4,
Ndufs7, Inafm1, Tmem50a, Fkbp3, Tigd5, Foxn2, Epc1, Pisd, Tmem67, Map2, Herc4, Ccdc107, Relb, Slx4ip, Kif20a, Saxo2, Dnlz, Ube2e2, Agpat1, Ubap2l, Nosip, Atxn7l2, Cdkn3, Cdca8, H3-3a,
Sh2b1, Cyb5b, Xpo6, Aco2, Bcl7b, Angptl4, Zbtb24, Pcf11, Haus1, Mta2, Yaf2, Cntrob, Nes, Fam216a, Kctd20, Lpin2, Mfap1b, Tyw1, Sp4, Rex1bd, Pou6f1, Fam8a1, Osbpl9, Bptf, Eapp,
Cstf3, Tmem123, Tcerg1, Mlst8, Rpl21, Rtn4ip1, Ambra1, Bms1, Trmt10a, Rptor, Pds5a, Ap2b1, Rnpc3, Gpld1, Nfatc2ip, Gsk3a, Dcaf1, Hdac4, Ddx39b, Epm2aip1, H3c1, Il16, Fnbp1, Lrrc46, Nolc1,
Nop14, Dffb, Ddb2, Clu, Tyw2, Mgat4a, Trak2, Dhx8, Pex13, Ppa1, Cep128, F11r, Pip5k1a, Slc52a2, Cop1, Proser3, Noc2l, Snrpe, Pank3, Ecd, Nanos1, Drap1, Ddx56, Mthfd2, Klhdc4,
Pold1, Add3, Dap3, Pcna, Hjurp, Cep104, Sf1, Ift140, Pphln1, Gtpbp2, Smg9, Irag2, Casz1, Kat7, Ighmbp2, Lsm14b, Hmg20a, Scnm1, Dnajc4, Gm21738, Zfp142, Ntaq1, Krt23, Ddx41, Septin9,
Brat1, Dr1, Cstf2t, Ufsp2, Lyar, H2ac4, Dedd, Pla1a, Srr, Nr2c1, Tbce, Cdk20, Aph1b, Kcnip2, Fbxo30, Vps50, Nek11, Rnf5, Rab28, Lin54, Glul, Rmnd5a, Fpgs, Ctnnb1, Arid3b,
Snd1, Chmp4b, Ddx20, Eif2ak4, Pafah2, Ppp1r7, Nrde2, Lmna, Slc35e1, Grsf1, Tmem260, Mmp7, Srfbp1, Gga3, Krt7, Scap, Ift38, Fbxl6, Narf, Cbl, Nras, Tusc3, Erlin1, Fau, Rab14,
Nr1d1, Gm5617, Fhip2a, Nrros, Casp8ap2, Rnf121, Wdr43, Bcl2l1, Cnnm4, Fmr1, Klf2, Prcp, Ttc13, Snf8, Tcf4, Tbc1d30, Fbl, Klhl20, 1810024B03Rik, Ccdc9, Slc5a6, Zfpl1, Ptcd1, Med31, Dazap2,
Arhgap11a, Dnajc27, Hif1an, Hars1, Axdnd1, Kdm6a, Mrpl13, Ndufa13, Ppp1cc, Pard6b, Dcph1, Vps52, Psmf1, Tubb5, Mab21l3, Tspan13, Tor1aip2, Irf2, Gtf2b, Washc4, Krtap3-2, Mrpl12, Rftn1, Ldb1, Mapk8,
Nr6a1, Pou2af1, Rnf126, Cnot10, Celf1, Slc39a7, Taf15, Eif1, Kdm2b, Smarca4, Fam162a, Tra2b, Dnajc7, Bcl10, Homer1, H2bc9, Airim, Pten, Klhl25, Poc1a, Dll1, Sacs, Rps17, Cox7c, Junb,
Rbbp8nl, Chka, Cdx4, Ncoa2, Sptbn1, Ing4, Dux, Adss2, Zfp12, Cops6, Anp32a, Sgf29, Mtnd6, Atg10, Bicdl1, Tapbpl, Abhd13, Nhlrc3, Nt5c3, Cenpu, H2ac13, Dhx29, Psmd3, Zfp719, Ubxn7,
Pnn, Dctn1, Rag2, Wdfy1, Cdca5, Nup85, Ap1g1, Ano6, Trmt2a, Frat2, Ints10, Lta4h, Zfp513, Smarce1, H2ac7, Cwc22, Pdrg1, Fbxo48, Tasor2, Lats1, Tnfaip8l1, Fbxo47, Tnks2, Tigar, Ddx55,
Hycc2, Ttc14, Sec11c, Actr3, 4933406P04Rik, Dnaaf5, Ist1, Jmjd6, Dkk1, Cops4, Rnf144b, Tti2, Rwdd3, Neil1, Strn3, Ccnt2, N4bp2l2, Xndc1, Flot1, Mrpl49, Ndc1, Ggnbp2, Ap1b1, Uspl1, Trps1,
Scaf11, Dhrs7b, Dhodh, Shld2, Bap1, Ndufaf1, Slfn3, Duxf3, Oaz1, Unk, Ppp1r8, Phf13, Zpld1, Slc16a9, H2bc3, Limd2, Uqcrh, Atosa, H2ac8, Dst, Dnai7, Mettl8, Lamb3, Cog8, Tbc1d7,
Pex12, Pbx4, Wdr82, Sidt1, Iqcg, Fyn, Herc1, Ugt1a6a, Bltp3b, Ugt1a6b, Galns, Psmc4, Clic3, Sec23b, Actr1b, Zbtb21, Lsg1, Hes7, Ergic3, Ccnd2, Ivl, Tmem65, Rprd1b, Pprc1, Ppig,
Ercc6l2, Atf6, Esrra, Vmp1, Actb, Rasal3, Rbks, Pdp1, Brme1, Tbl1xr1, Timm9, Usp33, Zfp574, Tob2, Abca2, Rab27a, Zfp658, Serp1, Pag1, Rbm17, Rexo2, Mtf2, Dis3l, Uggt2, Seh1l,
Pcnx4, Hnrnpf, Zfp740, Snx1, Cd47, Ubac2, Tomm40, Ddx42, S100pbp, Tmbim4, Isoc2b, Nipal3, Tial1, Ncam1, Snrpd3, Fut1, Rps5, Isg20l2, Kat6a, Btbd10, Mrpl44, Rrp8, Fsip1, Pigu, Cdc42se2,
Klf7, Erlin2, Gm28036, Dus2, Commd2, Jarid2, Angel2, Exoc5, Fbxl22, Yes1, Rnf8, Flvcr1, Ppia, Ube3c, Angel1, Pigq, Card6, Mrps31, Tmt1a, Rbm27, Atf7ip, Rpl37, Vmn1r4, Esyt2, Mad2l1,
Gm10719, Cdc34, Orm3, Trappc2l, Peak1, Arap1, Snx27, Gucd1, Fam149b, Ppme1, Mbd3, Arf4, Gm5148, Disp1, Nadk, Prr11, H2ac11, Cmip, Gm10720, Prkar2a, Mboat1, Camkk1, Psph, Med4, Ddias,
Zdhhc21, Socs4, Szrd1, Fgf18, Rgs3, Ncoa7, Sh3bp5l, Dsg4, Tspan3, Rab11fip2, Cyb5r4, Mtbp, Cactin, Cenph, Rplp1, Btla, Tmem109, Ganc, Ino80d, Stradb, Plin3, Hspb8, Sec61a1, Mkks, Cox20,
Mzt1, Fem1b, Srsf1, Rbl1, Ccdc59, Apbb2, Mmaa, Adap1, Nbeal2, Arhgef4, Acss2, Ywhah, Litaf, Hnrnpul1, Hars2, Rnf44, Atp13a4, Gm26920, Zbtb49, Fkbp15, Rin1, Clptm1l, Chmp6, Hbp1, Ipp,
Gm5113, Shc1, Nmt1, Gm29394, Gm10941, Ttc21a, Fxr1, Mtnd5, Pdlim4, Kctd5, Ubfd1, Capzb, Mettl26, Gtf2e2, Rab30, Pik3r2, Frmd4b, Pxn, Atp5mc1, Insig2, Serpinb6a, Zfyve19, Rnf145, Rnf214, Nampt,
Parp2, Diaph1, Surf4, Sptlc2, Lzic, Tuba1c, Xrcc3, Zfp157, Dguok, Trmt1l, Ajm1, Timm21, Atg12, Prkce, Kansl3, Lrp5, Prkaca, Rcbtb2, Cdipt, Gm11168, Stam2, Per2, Kpna4, Ranbp1, Rpl18,
Gm28043, Slc35b1, D16Ertd472e, Mettl15, Rabggtb, Usf3, Lrrc8a, Rad23a, Fbxw11, Jmjd1c, Mgst1, Vars1, Pmvk, Txndc11, Tmem248, Btbd7, Usp36, Stau1, Zfp62, Dclk1, Ptch2, Plekha1, Snrpc, Sec24a, Wbp1l,
Ndufs6, Styk1, Ift57, Pitpnm1, Pigo, Fus, Gbp9, Scmh1, Cks1b, Snx15, Uvssa, Dlx1, Ppp2r3c, Bzw1, Pask, Rsf1, Clptm1, 1110004F10Rik, Birc2, Vps26a, Sertad1, H2bc4, Runx2, Trappc9, Cc2d1b,
Faim, Rpl29, Mrps7, Calm1, Rpl26, Wdpcp, Zyg11b, Adcy3, Atp5po, Afmid, Prkacb, Ovol1, Ino80b, Ctc1, Numb, Il4, Mars1, Hnrnpab, Ccdc47, Ttll10, Zfp560, Tacc3, Stag1, Tut1, Klhl42,
Yars1, Vdac3, Lck, Ptp4a1, Dtl, Primpol, Rps12, Xntrpc, Mageb3, Zdhhc12, Raf1, Grk4, Sgk3, Crip2, Pradc1, 4933430I17Rik, Itgb2, Smarca5, Lrrc41, Sh3glb1, Senp1, Atg16l2, Txnl4b, Ndufv1, Ilf2,
Serf2, Pigt, Fhit, Myo19, Arid4a, Ccny, Naa25, Ube2m, Cyp4f13, Mrpl21, Npc1, Cdh1, Prkab2, Rab44, Cct8, Limk2, Mettl25, Dhx35, 4933424G06Rik, Zbtb12, Dag1, Myh9, Hspb6, Gm10717, Mmp13,
Cuedc2
